Gene list: Proteinuria
Species: Homo sapiens
Database: Enrichr library PhenGenI Association 2021
Set type: genes mapped to variants associated with a trait
Resource: https://www.ncbi.nlm.nih.gov/gap/phegeni

Genes (18):
- ALOX15 (arachidonate 15-lipoxygenase)
- CACNA1A (calcium voltage-gated channel subunit alpha1 A)
- CCDC57 (coiled-coil domain containing 57)
- CLMP (CXADR like cell adhesion molecule)
- FAM151B (family with sequence similarity 151 member B)
- GAS7 (growth arrest specific 7)
- HNRNPA1P74 (heterogeneous nuclear ribonucleoprotein A1 pseudogene 74)
- LINC01248 (long independently transcribed non-coding RNA 1248)
- LINC01249 (long independently transcribed non-coding RNA 1249)
- MIR4493 (microRNA 4493)
- PLXDC2 (plexin domain containing 2)
- RNY4P22 (RNY4 pseudogene 22)
- RSL24D1 (ribosomal L24 domain containing 1)
- SAMD3 (sterile alpha motif domain containing 3)
- SLC16A3 (solute carrier family 16 member 3)
- SMTNL2 (smoothelin like 2)
- TALDO1 (transaldolase 1)
- VENTXP7 (VENT homeobox pseudogene 7)
